Lipid traits
Homo sapiens, Harmonizome dataset GWAS Catalog SNP-Phenotype Associations

Link: https://www.ebi.ac.uk/gwas/search?query=Lipid traits
Set type: phenotype
Association: gene-phenotype associations by manual GWAS curation
Measurement: genetic association by data aggregation from genome-wide association and other genetic association studies

Genes (17):
APOA5 APOE APOC1 LPL TOMM40 HMGCR ABO DOCK7 GCKR CETP LOC102724766 THOC5 RYR2 BUD13 MIR31HG PTPN14 USP1
